Gene set: PMC10940030__F4
Species: Homo sapiens
Database: Harmonizome dataset PFOCR Pathway Figure Associations 2024
Description: Phospholipase D, a Novel Therapeutic Target Contributes to the Pathogenesis of Neurodegenerative and Neuroimmune Diseases (Pathway Figure Optical Character Recognition, )
Study: PMC10940030
Link: https://pfocr.wikipathways.org/figures/PMC10940030__F4.html
Set type: pathway
Association: protein-pathway associations extracted from figures in published literature
Measurement: association by literature curation

Genes (7):
ARF1, FYN, GAB2, MTOR, RHO, SKI, SYK
